GLYR1 (glyoxylate reductase 1 homolog)
Homo sapiens, ChEA3 tissue library, circulatory

Content: genes co-expressed with the factor in samples of this tissue

Co-expressed genes (300):
HNRNPUL1 UBAP2L NUP62 FAM171A1 RAVER1 ACIN1 KHSRP CARM1 SMARCA4 TBC1D13 ELF4 ATXN7L3 MED24 MEN1 DNAAF5 CHTF8 PXN ARHGAP23 ILF3 GTF2H4 PRRC2A PNMA1 BAHD1 UBQLN4 HECTD3
S100A16 CASC3 GNAI2 ERF PCBP1 CNOT3 POM121 ZNF618 ARHGAP17 TMEM109 RAB35 ECE1 GGA3 NMT1 CHERP PRR14 NECTIN1 MON1B ATAT1 HMGA1 TGFB1 CALM3 CSK MDC1 HNRNPUL2-BSCL2
BAG6 PCGF2 REPIN1 ESAM ARHGEF15 HDAC7 PTPN23 FKBP1A DMTN TMEM39B SETD1A ARF1 CCNJL PLAGL2 USP21 PEAR1 DCAF15 GIT1 ENG FIZ1 MOV10 ATXN2L CCDC97 SF3A1 PIAS3
ATN1 HOXA4 SH3GL1 DAP PTBP1 NDOR1 LARP1 RAB5C CCAR2 MBD6 FBXL19 HCFC1 MAP3K11 NEFH CDC37 TBC1D10B MBOAT7 SF3A2 ROBO4 SELENON ARAP3 NRROS RHOJ MAML1 CYB561
SRRT EIF4G1 PYCR2 MEPCE SHKBP1 RP11-1166P10.1 UBN1 CPSF7 ZNF512B PRKD2 SMPD4 PBX2 HOXA9 MARCKSL1 DCAF7 GORASP1 COASY SAP130 SLC45A3 ADAM15 DBN1 PRR12 TSPAN14 SMARCD1 U2AF2
SPINDOC ENTREP3 TTYH3 NAA40 INTS9 TRAF7 ZMYM3 PRXL2B DPP9 MAP1S NECTIN2 ACTN4 APH1A ATF6B RNF10 ZNF142 GMPR INPP1 TFDP1 ARF3 LRCH4 TOMM40L SEC14L1 INTS15 PPP6R1
CBX1 ZC3H7B WDR6 RP11-864I4.1 MTA1 NRARP ADGRG1 ZDHHC8 HNRNPUL2 ZC3H18 CSNK1D EML3 RP11-435F17.3 TBKBP1 STRN4 SLC16A13 POLR2A HOXA7 WIZ LATS2 GSK3A SLC9A1 RIPOR1 RHOG SH2B3
SUFU PCNX3 RAB1B MSTO2P SEC14L1P1 SOX7 FBXO10 ZNF710 ISL1 AC255361.1 PRCC GOLM1 FSCN1 ANAPC2 E2F4 XRCC1 CTDNEP1 XKR8 HOXB4 TMEM88 PLXND1 PYGO2 FHOD1 MYD88 EFHD2
COPS6 PRMT2IP MAPK3 RANBP10 EDC3 RELA PPM1F EIF4H ZMIZ2 CDH5 SEMA3F GTF3C2 MED15 NHSL3 PSKH1 SEC24C CAPN11 PLCG1 PPM1G SRP68 SZRD1 SPHK2 ELAVL1 GATA2 FAM43A
SETD1B BCL6B FLOT2 CCM2L CPSF1 PRPF19 SLC29A1 CASKIN2 VANGL1 CDH24 DLGAP4 DOCK6 HOXD4 PTMS WASF2 DAB2IP RAPGEF1 NAPA RAB11B MEX3A HSPG2 IPO9 RPAP1 HOXA1 ABI3
SH2D3C CDC42BPB RPIA NRGN TAF15 SRCAP ARL2BP PROSER1 MATCAP1 SCAMP2 TAF1C JADE3 UBE2I GNB1 CMIP ERG REXO4 EHD2 RAB11FIP3 UPF1 ARHGDIA ATP6AP1 RAI1 FMC1-LUC7L2 RNF44
DNM2 APLN EFNA4 RASIP1 SYMPK ARSL INTS5 ZNRF2P2 KHDRBS1 TAOK2 TCF3 FBRS TRIM62 WFS1 CIC TSC22D4 PSMD3 TEX261 PGAP6 ZCCHC18 CLPTM1 BAX ZBTB45 CCND3 EWSR1
